# catechol O-methyltransferase activity (GO:0016206)

Organism: Homo sapiens
Source: miEAA, GO Annotations indirect mature

microRNAs (12):
hsa-miR-16-5p, hsa-miR-1908-3p, hsa-miR-3127-5p, hsa-miR-3918, hsa-miR-3919, hsa-miR-4650-5p, hsa-miR-4665-3p, hsa-miR-4756-3p, hsa-miR-5000-5p, hsa-miR-655-5p, hsa-miR-6758-5p, hsa-miR-6856-5p
